biological_process (part 1 of 2)
Candida albicans SC5314, Gene Ontology annotations

A biological process is the execution of a genetically-encoded biological module or program. It consists of all the steps required to achieve the specific biological objective of the module. A biological process is accomplished by a particular set of molecular functions carried out by specific gene products (or macromolecular complexes), often in a highly regulated manner and in a particular temporal sequence.

Identifier: GO:0008150
Synonyms: biological process; physiological process
Child terms with annotated genes: cellular process (4137); reproductive process (180); multicellular organismal process (3); developmental process (84); growth (686); homeostatic process (169); biological process involved in interspecies interaction between organisms (342); biological phase (3); rhythmic process (1); response to stimulus (1188); localization (976); biological process involved in intraspecies interaction between organisms (174); biological regulation (1053); detoxification (66)
Aspect: biological process
Further genes annotated only to more specific terms: 3304
Evidence codes: ND no data

Genes annotated directly: involved in, ND (3016):
CAALFM_CR00270CA, CAALFM_C200090WA, CAALFM_C406940CA, CAALFM_C406840WA, CAALFM_C208400CA, RRP8, DCC1, CAALFM_C203630WA, CAALFM_C307760CA, CAALFM_C401300WA, SUI2, SPT20, CAALFM_C114200WA, TIM21, CAALFM_C108530WA, FRE9, CAALFM_C600250WA, CAALFM_C104430CA, CAALFM_C403230CA, CAALFM_C403190WA, CAALFM_CR02440WA, CAALFM_C302570WA, CAALFM_C700010CA, CAALFM_C602030CA, SPO72,
C3_05820W_A, CAALFM_C201930CA, CAALFM_C304210WA, CAALFM_C700610CA, CAALFM_C305640WA, VMA22, CAALFM_C206850WA, CAALFM_C701690WA, CAALFM_CR00810WA, CAALFM_C113100WA, CAALFM_C700770WA, CAALFM_C204170CA, CAALFM_CR04970CA, CAALFM_C112440WA, CAALFM_C602410WA, SPE2, CAALFM_C203560CA, DBP2, SCT1, CAALFM_C112180CA, CAALFM_C210850CA, CAALFM_C702110WA, CAALFM_C202290CA, CAALFM_C109300CA, VID21,
CAALFM_C205300CA, C5_01030W_A, QCR6, ARP9, CAALFM_C200220CA, CAALFM_C403460CA, CAALFM_C404750WA, CAALFM_C203110WA, CAALFM_C403310CA, ARR3, CAALFM_C209630CA, CAALFM_C500310CA, CAALFM_C107050CA, WSC4, CAALFM_C702140WA, BIO2, CAALFM_C703760WA, FRE3, CAALFM_C106220CA, CAALFM_C703150WA, CAALFM_CR00230WA, CAALFM_C501440CA, CWH43, CAALFM_C505070WA, CAALFM_CR01250CA,
CAALFM_C102300WA, CAALFM_C106800WA, C2_06410W_A, THG1, CAALFM_C110280CA, CAALFM_C209070CA, RCT1, CAALFM_CR00990WA, SDH2, CAALFM_C112370WA, CAALFM_C403170WA, CAALFM_C103410WA, NPR2, HRT1, CAALFM_C112470WA, SER33, CAALFM_C203970WA, CAALFM_C300590WA, CAALFM_C600730WA, CAALFM_C106440CA, CAALFM_CR04220CA, C1_13040C_A, CAALFM_C503730WA, TLO34, CAALFM_C209330CA,
CAALFM_C201860CA, EGD1, CAALFM_C702470CA, CAALFM_C603260WA, CAALFM_C209420WA, CAALFM_C504550WA, C7_02610C_A, CAALFM_CR04140WA, CAALFM_CR06770CA, CAALFM_C302880WA, CAALFM_CR07230WA, CAALFM_C102470WA, CAALFM_C500820WA, CAALFM_C302580CA, CAALFM_C404240CA, MRPL27, UME1, CAALFM_C501170WA, CAALFM_CR01320CA, CAALFM_C108150CA, CAALFM_C501220WA, CDC21, CAALFM_C107950CA, CAALFM_C210670WA, CIS312,
CAALFM_C600490WA, CAALFM_C703990CA, CAALFM_CR10410CA, CAALFM_C601370WA, RPT1, CAALFM_C205040CA, CAALFM_C500850CA, CAALFM_C103600WA, OSM1, CAALFM_C205330CA, CAALFM_C208320CA, CAALFM_C210120WA, CAALFM_C208150WA, PRE4, CAALFM_C406690CA, MLH1, CAALFM_CR10060WA, CAALFM_C104280CA, CAALFM_C101160CA, CAALFM_CR03690WA, CAALFM_C601040CA, CAALFM_C502360CA, CAALFM_C101930WA, CAALFM_C307380WA, CAALFM_C102440CA,
PGA19, CAALFM_C303160CA, CAALFM_C501070CA, BTA1, CAALFM_C404280CA, CAALFM_C601590WA, CAALFM_C208910CA, PCD1, CAALFM_C114450CA, CAALFM_C400050WA, CAALFM_C604230WA, CAALFM_C100460WA, ERG28, ARP7, CAALFM_C701380WA, CAALFM_C306600CA, RNH1, CAALFM_C700430WA, CAALFM_C107780WA, CAALFM_C102960CA, CAALFM_CR02610CA, EFR3, CAALFM_C104580CA, CAALFM_C703350CA, CAALFM_C600120WA,
CR_08140W_A, CAALFM_C403730CA, ARF3, PGA32, CAALFM_C400640WA, CAALFM_C107150WA, CAALFM_C603460WA, CAALFM_CR06450WA, CAALFM_C107160CA, ALI1, CAALFM_C114180WA, CAALFM_C112690CA, CAALFM_C205510CA, C4_04490C_A, CAALFM_CR06530WA, CAALFM_C104970WA, CAALFM_C209920WA, CAALFM_C108830CA, CAALFM_C302200WA, OST1, CAALFM_C703800WA, C1_10130W_A, ATO9, MEC3, C3_01440C_A,
CAALFM_C105190CA, CAALFM_C307740WA, CAALFM_CR01710WA, CAALFM_C602530CA, FUS1, IFA4, CAALFM_C206750CA, CAALFM_C112090CA, CAALFM_C703730CA, PDC2, CAALFM_C208830WA, CAALFM_C400850CA, CAALFM_C114430CA, CAALFM_C210820CA, CAALFM_C307920WA, CAALFM_CR08920WA, IFA14, CAALFM_C303380WA, CAALFM_C300010CA, CAALFM_C303270WA, CAALFM_C306830CA, CAALFM_C402950CA, UTP9, CAALFM_C103430WA, CAALFM_C205850CA,
MED5, PGA12, PRY1, TIM44, CAALFM_C206090WA, PGA37, C6_02390W_A, CAALFM_C603280WA, CAALFM_C107340WA, CAALFM_CR08410WA, CAALFM_C113750CA, C2_05420C_A, CAALFM_C204960CA, CAALFM_CR10400WA, C6_01540C_A, CAALFM_CR01810CA, SFT1, CCT2, CAALFM_C402200CA, CAALFM_C200510WA, CAALFM_C400080CA, C3_02910W_A, CAALFM_C207720CA, CAALFM_C112840WA, CAALFM_CR01090WA,
CAALFM_C112760WA, CR_06070W_A, CAALFM_C405080CA, CAALFM_C601940WA, PDB1, HGH1, CAALFM_CR06010WA, ERP5, CAALFM_C502350CA, CAALFM_C209760WA, CAALFM_C107440WA, KRR1, CAALFM_C503670CA, GYP2, HOS3, FAV1, CAALFM_C102800WA, CAALFM_C700140CA, CAALFM_C300410CA, CAALFM_C601880WA, CAALFM_C702550CA, C1_05730W_A, LEA1, CAALFM_CR03130WA, COX15,
CAALFM_C111200WA, CAALFM_C406230CA, CAALFM_C200190CA, CAALFM_C303080WA, CAALFM_C105540CA, CAALFM_C209660WA, CAALFM_C701650WA, CAALFM_C205750WA, CAALFM_C603590CA, CAALFM_C601450CA, CAALFM_C202520WA, CAALFM_C109700WA, CAALFM_C503260CA, CAALFM_C109330WA, CAALFM_C206980WA, CAALFM_C206710WA, ECM21, CAALFM_C402930WA, CIS305, CAALFM_C300150WA, MDN1, CAALFM_C110540CA, ATF1, CAALFM_C301140WA, CAALFM_C104700CA,
CAALFM_C303020WA, CAALFM_C201650WA, CAALFM_CR04920WA, CAALFM_C205570CA, PHO114, CAALFM_CR09810WA, CAALFM_C401970WA, CAALFM_C301900CA, CCT5, CAALFM_C100210CA, CAALFM_C113240WA, CAALFM_CR04850CA, C2_09550C_A, CAALFM_C603620CA, RIA1, CAALFM_C100030CA, CAALFM_C503430WA, YIM1, CAALFM_C402720CA, CAALFM_C401340WA, MSS116, CAALFM_C200880WA, CAALFM_C104470CA, TLO9, CAALFM_C202330WA,
CYB2, CAALFM_C604400WA, CAALFM_C104110WA, CAALFM_C208340CA, CAALFM_C500140CA, CAALFM_C400690CA, CAALFM_C304970CA, CAALFM_C404500CA, CAALFM_C400580WA, MAF1, CAALFM_C702850WA, CAALFM_CR04450CA, WSC1, C1_02220C_A, CAALFM_C300120WA, CKS1, CAALFM_C208180CA, CAALFM_C501040WA, PDC11, CAALFM_CR04160CA, TRS20, MET10, CAALFM_C307450CA, CAALFM_CR08650CA, CAALFM_C109930WA,
CR_06210C_A, CAALFM_C105970WA, CAALFM_C401420WA, CAALFM_C601490CA, CAALFM_C307540CA, CAALFM_C403580WA, TLO5, GST3, CAALFM_C103540CA, C1_13000W_A, CAALFM_C304330CA, CAALFM_C303980CA, CAALFM_CR10230WA, C1_03040W_A, IFI3, CAALFM_CR02260CA, CTF5, ETR1, CTF8, CAALFM_C702520WA, DIT1, CAALFM_C209180WA, CAALFM_C703560WA, CAALFM_C502410CA, CAALFM_C114310WA,
CAALFM_C600690WA, CAALFM_C304630WA, IFF8, CAALFM_C503030WA, CAALFM_C600660CA, CAALFM_CR06680CA, RPR1, ATP16, CAALFM_C301050CA, CAALFM_C403830WA, SWD1, CR_00690C_A, CAALFM_C400730CA, CAALFM_C604260CA, MPP10, UBA2, BIO4, CAALFM_C210680WA, CAALFM_C405260WA, URK1, CAALFM_C603050CA, C5_02850W_A, CAALFM_CR07830CA, CAALFM_C603530CA, CAALFM_C206530WA,
CAALFM_C301230CA, SEH1, RSC9, CAALFM_CR09110CA, CR_00450C_A, CAALFM_C207860WA, CAALFM_C104460CA, CAALFM_C603240WA, CAALFM_C704120WA, CAALFM_C601360WA, PDR6, CAALFM_C604280WA, CAALFM_C505000CA, CAALFM_C401430CA, CAALFM_CR02930WA, PRM9, CAALFM_C111960CA, CAALFM_C403050CA, CAALFM_C102730WA, CAALFM_C105790WA, CAALFM_C104860WA, CAALFM_C107850CA, CAALFM_CR09440CA, SEC13, CAALFM_CR06520CA,
CAALFM_CR08740WA, CAALFM_C402400CA, YHB4, CAALFM_C113430CA, CAALFM_C103490WA, CAALFM_C205170WA, CAALFM_C502390CA, DOT5, SKI8, NPL4, CAALFM_CR06250WA, NUP159, RTT102, MRV3, CAALFM_C404560CA, YEA4, CAALFM_C111850WA, CAALFM_C602110WA, CAALFM_C501870WA, CAALFM_C112250CA, PWP2, MCT1, CAALFM_C703310WA, CAALFM_C500330CA, CAALFM_C105150CA,
CAALFM_C206760CA, CAALFM_C100200CA, CAALFM_CR08310CA, CAALFM_C113180WA, CAALFM_C700030WA, C5_03450W_A, NOP1, HIT1, CAALFM_C200740CA, CAALFM_C402190CA, CAALFM_CR00750CA, CAALFM_C208840WA, CAALFM_CR05640CA, CAALFM_C204300CA, CAALFM_C202090WA, CAALFM_C106920CA, CAALFM_C101610CA, VTC3, CR_09050C_A, CAALFM_C702930CA, CAALFM_C303100CA, CAALFM_C208390WA, CAALFM_C602950CA, COQ6, FAA21,
CAALFM_C208770CA, C1_11780W_A, CAALFM_C112140WA, CAALFM_C207770CA, CAALFM_C107280CA, CAALFM_C401990WA, CAALFM_C201500WA, KTI11, PEA2, FAV2, BMT9, TIM50, CAALFM_C502020CA, CAALFM_C102740CA, AYR1, CAALFM_C104440WA, RAX1, COX8, ROT1, TRI1, C4_01570C_A, CAALFM_C210320CA, EHT1, CAALFM_C104350CA, YME1,
CAALFM_C505060CA, CAALFM_C306990WA, CAALFM_CR00220WA, CAALFM_C207550WA, CAALFM_C600400CA, CAALFM_C500170WA, CAALFM_C301690WA, PSO2, PMP1, ACB1, CAALFM_C104710CA, FYV5, FAD1, CAALFM_C102450CA, MRV2, CAALFM_C201750CA, TOS4, CAALFM_CR08040WA, IFD3, SEC5, CAALFM_C501110WA, CAALFM_C404670CA, CAALFM_C105180CA, C4_02820W_A, FAA2-3,
USO6, RPL24A, CAALFM_C603550CA, LEM3, AYR2, CAALFM_C300510WA, CAALFM_C201190CA, SPR28, CAALFM_C305750CA, CAALFM_C105390CA, CAALFM_C207700CA, CAALFM_C205900WA, CAALFM_C204620WA, CAALFM_C110090CA, CAALFM_C103830CA, YPP1, CAALFM_CR01570WA, CAALFM_CR10600CA, ECM39, THI6, CAALFM_C704070CA, SSY5, CAALFM_C302120WA, PGA43, REG1,
CAALFM_C406860CA, CAALFM_CR00290WA, CAALFM_C505180WA, CR_06220C_A, CAALFM_C303430CA, C4_01590C_A, MRV1, CAALFM_C111560CA, CAALFM_C209930WA, CAALFM_C602800WA, CAALFM_C404380CA, CAALFM_C201740CA, CAALFM_C500530WA, CAALFM_C604120CA, CAALFM_C400250WA, CAALFM_C205820WA, CAALFM_C200630CA, CAALFM_CR07020WA, CAALFM_C206140CA, CAALFM_C201460CA, CAALFM_C500760WA, CAALFM_C204450WA, NUP60, EPL1, CAALFM_C701600WA,
CAALFM_C303510CA, CAALFM_C304450CA, CAALFM_CR03760WA, STB3, YBN5, CYS3, CAALFM_C703970CA, CAALFM_C202960CA, CAALFM_C502140CA, BUD22, CAALFM_C406420WA, CAALFM_CR08620CA, CAALFM_C300890CA, CAALFM_C305790CA, CAALFM_C305330CA, CAALFM_C300340WA, CAALFM_C202840CA, CAALFM_C703030WA, PRN2, CAALFM_C406220CA, CAALFM_C501550CA, CAALFM_C111320CA, CAALFM_C703210WA, COX7, CAALFM_C103120WA,
RPR2, BET2, CAALFM_C404160WA, PAD1, CAALFM_C209030WA, C4_03870C_A, HRQ2, CAALFM_C504340WA, TRM9, CAALFM_CR07120CA, CAALFM_CR00700WA, CAALFM_CR02390WA, CAALFM_C404300CA, CAALFM_CR01280CA, CAALFM_C406040WA, CAALFM_C406430CA, CAALFM_C700040CA, CAALFM_C503520WA, CAALFM_C407240WA, CAALFM_C603110CA, CAALFM_C300360WA, CAALFM_C200590WA, CTP1, HNT1, CAALFM_CR06870CA,
CAALFM_C502730CA, DQD1, KIP2, CAALFM_C702960CA, DTD2, ECM15, CAALFM_C106590CA, CAALFM_C405820WA, IFF6, CAALFM_C600770CA, GTT12, CR_05470C_A, CAALFM_C200750WA, CAALFM_C500400CA, TLO16, CAALFM_C502510CA, CAALFM_C302330CA, CAALFM_C205520WA, TOM70, CAALFM_C210070WA, CAALFM_C105200CA, LSC1, CAALFM_C603040CA, CAALFM_C704280CA, STR2,
CAALFM_C405810WA, C2_02670C_A, CAALFM_C503740WA, CAALFM_C703380WA, CAALFM_C407170CA, PGA45, C2_03580W_A, CAALFM_CR05770WA, LPI9, CAALFM_C208030WA, CAALFM_C301310WA, COI1, CAALFM_C301790CA, CAALFM_C114560CA, CAALFM_C209830CA, CAALFM_C501710CA, CAALFM_C500100CA, CAALFM_C405900CA, CAALFM_C400330CA, CAALFM_CR03230WA, RRD1, CAALFM_CR01770CA, CAALFM_CR09150WA, CAALFM_C112110CA, CAALFM_C504170WA,
CAALFM_C603310WA, CAALFM_C205380WA, CAALFM_CR09240CA, CAALFM_C401510WA, CAALFM_C105120WA, RTF1, CAALFM_C501730WA, CAALFM_C301170WA, CAALFM_C303340CA, CAALFM_C701270CA, CAALFM_CR07780WA, CAALFM_C504690CA, CAALFM_C301210CA, CAALFM_C305840WA, NSA2, CAALFM_C100580WA, CAALFM_C604140CA, CAALFM_CR02550CA, RSC2, CAALFM_C105630CA, CAALFM_C109340CA, CAALFM_C200700WA, C4_01630C_A, CAALFM_CR05760CA, CAALFM_C603070CA,
CAALFM_C109980CA, CAB3, CAALFM_C307070CA, CAALFM_C504910WA, CYM1, CAALFM_C201730WA, CAALFM_CR02430CA, SEC12, CAALFM_C407080CA, CAALFM_C101510WA, TLO10, CAALFM_CR09590WA, CAALFM_C700350CA, CAALFM_C402690WA, CAALFM_C110890CA, CAALFM_C206200CA, IFF3, ADH4, POT1-2, CAALFM_C502320CA, CAALFM_C402150CA, CAALFM_C303110WA, CAALFM_C105900WA, C1_11180C_A, CAALFM_C203420CA,
CAALFM_C300380CA, CAALFM_C102430CA, CAALFM_C704320WA, C6_02400W_A, CAALFM_C301620WA, CAALFM_C603090WA, CAALFM_C100790WA, CAALFM_C203950WA, CAALFM_C108630WA, CAALFM_C207690WA, CAALFM_C109650WA, CAALFM_C604320CA, CAALFM_C406710WA, CAALFM_C603180CA, CDC50, QCR2, CAALFM_CR10130WA, CAALFM_C306920WA, CAALFM_C602990WA, CAALFM_C205800CA, CAALFM_C209040WA, CAALFM_CR03300CA, CAALFM_C404950WA, CAALFM_C405890WA, CAALFM_C401140CA,
CAALFM_C503710CA, CAALFM_CR01100CA, CAALFM_CR02410WA, CAALFM_C111790WA, CAALFM_CR03430WA, CAALFM_C402850WA, CAALFM_CR08450CA, CAALFM_C503920CA, CAALFM_CR05210WA, CAALFM_C704080CA, C2_02360C_A, RPT6, CAALFM_C200940WA, SET2, CAALFM_CR04830CA, TIF3, CAALFM_C207430CA, CAALFM_C404130WA, CAALFM_C400840WA, CAALFM_CR07350WA, TPS3, EXO1, SNG4, APC1, CAALFM_C403750CA,
CAALFM_C306800CA, CAALFM_CR09740WA, HTS1, CAALFM_C108710WA, TIM13, CAALFM_C405160CA, CAALFM_C303150WA, AGE1, CAALFM_C307330WA, CAALFM_C103880CA, MRPL36, CAALFM_C500160WA, CAALFM_C404350WA, CAALFM_C303690WA, HHT1, CAALFM_CR00880WA, CAALFM_C501930WA, CAALFM_C600240CA, CAALFM_C100570CA, SNL1, CAALFM_CR00710CA, CAALFM_CR09570WA, CAALFM_C205490WA, CAALFM_C600710WA, CAALFM_C305250CA,
CAALFM_C404010WA, CAALFM_CR08580CA, CAALFM_CR08380CA, CAALFM_C108730WA, CAALFM_C107360WA, TLO13, CAALFM_C110510WA, CAALFM_C503800WA, CAALFM_C300660WA, CAALFM_C105950CA, SDA1, CAALFM_C208090WA, CAALFM_C701960WA, CAALFM_C502740WA, CAALFM_CR00010CA, SRP40, CAALFM_C404040WA, CAALFM_C210000CA, CAALFM_C503100CA, CAALFM_C200060CA, CAALFM_C701150WA, CAALFM_CR04230WA, POL93, CAALFM_CR06980WA, CAALFM_C307880CA,
CAALFM_C301950CA, CAALFM_C703240WA, CAALFM_C602470WA, CAALFM_CR03840CA, CAALFM_C600900CA, CAALFM_C100190CA, CAALFM_C400750CA, CAALFM_C306690CA, CAALFM_C700420CA, HBR3, PUP1, DIM1, CAALFM_C112700WA, YPT7, CAALFM_C503970WA, MIA40, CAALFM_C100630WA, SPO75, CAALFM_C107510WA, CAALFM_C307280CA, MSC3, CAALFM_C601420CA, CAALFM_C700760CA, HSP78, ZUO1,
CAALFM_C500550CA, CAALFM_CR02880WA, CAALFM_C204480WA, ATP3, CAALFM_C302710WA, CAALFM_C703410CA, CAALFM_C210170CA, YHB5, CAALFM_CR10530WA, CAALFM_C208650WA, RDN18, CAALFM_CR09060WA, CAALFM_C210600WA, CAALFM_CR04860CA, CIS301, SAM2, CAALFM_C302350WA, CAALFM_CR02270CA, CAALFM_CR08610WA, SWD2, CAALFM_CR07640CA, CAALFM_CR03460WA, HCH1, CAALFM_CR10730CA, CAALFM_C202280WA,
CAALFM_C701160CA, ECO1, CAALFM_CR05710CA, IPK2, CAALFM_C204090WA, ALG1, KAR9, CAALFM_C300160CA, CAALFM_C201630WA, CAALFM_C600630WA, CAALFM_C604070CA, RPF1, CAALFM_C602620CA, CAALFM_C406960WA, CAALFM_C208450WA, CAALFM_CR09070CA, C5_01160C_A, CAALFM_C100510WA, CAALFM_C208260WA, CAALFM_C205270WA, RBT7, CAALFM_C400860CA, CAALFM_C204160WA, CAALFM_C501490CA, CAALFM_C401830CA,
CAALFM_C107470CA, CAALFM_C602580WA, CAALFM_C401840CA, CAALFM_C111720WA, GTT11, CAALFM_C110110WA, CAALFM_C503300CA, CAALFM_C209910CA, EMP46, CAALFM_C201450CA, CAALFM_C401020CA, CAALFM_C207620WA, CAALFM_C403150WA, CAALFM_C204830WA, CAALFM_C101540WA, APA2, CAALFM_C306440WA, TMA19, CAALFM_C109500WA, DBP8, CAALFM_C111100WA, SCL1, CAALFM_CR01170WA, PGA48, COR1,
CAALFM_C701710WA, PRE7, CAALFM_C700120WA, CAALFM_C109750WA, CAALFM_C703460WA, CAALFM_C108920WA, CAALFM_C702100WA, CAALFM_C105320CA, CAALFM_C502310CA, CAALFM_C202910WA, CAALFM_C114030WA, CIS2, HCA4, CYT2, CAALFM_C701700WA, CAALFM_C100270WA, CAALFM_C400100CA, CAALFM_C204000CA, CAALFM_C113810WA, NSA1, ARP4, CAALFM_C300030CA, SIZ1, CAALFM_C100520WA, CAALFM_C209710CA,
CAALFM_C201900CA, CAALFM_C305290CA, CAALFM_CR07250CA, ARP1, CAALFM_C111970CA, C2_06560W_A, CAALFM_C305450CA, CAALFM_C603910CA, IFE1, CAALFM_C106160WA, FMO2, CAALFM_C102370CA, CAALFM_C701060WA, CAALFM_C104930CA, CAALFM_C201760CA, BUD21, CAALFM_C202040WA, PHR3, ABP1, CAALFM_C113650CA, CAALFM_CR00380WA, CAALFM_C205590CA, CAALFM_C107660WA, PEX22, CAALFM_C107010WA,
CAALFM_C210830WA, CAALFM_C112170CA, CAALFM_C200890WA, SER1, CAALFM_C201260WA, SYS3, CAALFM_C203900CA, DPP2, CAALFM_C404020CA, SOF1, ATP20, CAALFM_C101470WA, CAALFM_C112000CA, SYG1, CAALFM_CR06330CA, CAALFM_C207840WA, WSC2, CAALFM_C208900WA, RPM2, CAALFM_CR09410WA, RPT4, CAALFM_C504320CA, CAALFM_C108820CA, CAALFM_C505240CA, NOP8,
CAALFM_C603430CA, CAALFM_C406950WA, CAALFM_C503650CA, HYR3, CAALFM_C702600CA, CAALFM_CR04400WA, CAALFM_C201140CA, CAALFM_CR01720WA, HPA2, CAALFM_CR06550CA, CAALFM_C504470CA, CAALFM_C208530CA, CAALFM_C106820WA, CAALFM_C103440CA, OPY1, CAALFM_C200410CA, CAALFM_C704090CA, ARH2, CAALFM_C113370WA, CAALFM_C405830WA, DBP5, CAALFM_CR07660CA, CAALFM_C404330CA, CAALFM_C502560CA, QCR8,
CAALFM_C201340WA, GTT1, CAALFM_C500580WA, NCR1, DOT6, CAALFM_C101210WA, CAALFM_C302850CA, CAALFM_C503290CA, CAALFM_C701050WA, CAALFM_C106270WA, ATP18, CAALFM_C502190CA, CAALFM_C111600WA, CAALFM_C503370CA, CAALFM_C402670WA, FMA1, TRM12, CAALFM_CR06850CA, CAALFM_C501300CA, CAALFM_C701950WA, CAALFM_C113560WA, CAALFM_CR02970CA, TIM9, CAALFM_C208580WA, CAALFM_C105740CA,
CAALFM_C101490WA, CAALFM_C404200CA, SIS1, CAALFM_CR06270WA, CAALFM_C500120WA, CAALFM_C400500WA, CAALFM_C505340WA, CAALFM_C110420CA, CAALFM_C405200CA, CAALFM_C206620WA, CAALFM_C404190CA, CAALFM_C301560WA, UBC15, GLO3, CAALFM_CR05960WA, CAALFM_C307110WA, CAALFM_C503780CA, CAALFM_C603440WA, CAALFM_CR01300WA, CAALFM_C208020CA, CAALFM_C304800CA, CAALFM_C305880CA, CAALFM_C302020WA, DRE2, CAALFM_C600810CA,
C1_04850C_A, C2_10800W_A, GPI15, SCT2, CAALFM_CR07740WA, CAALFM_C101940CA, CR_02660C_A, C1_06310W_A, CAALFM_CR08110WA, CAALFM_C304840CA, PHO86, CAALFM_C600380CA, C1_07940W_A, CAALFM_C105890WA, CAALFM_C602210WA, CAALFM_C108350CA, REX3, CAALFM_C702250WA, CAALFM_C205080CA, SAL6, PRP5, COX6, ALG8, ASR1, CAALFM_C201570WA,
C5_04300C_A, FAA2, CAALFM_C200690WA, PGA44, CAALFM_CR05800CA, CAALFM_C601350WA, FRE30, RMP1, CAALFM_C300680CA, CAALFM_C402330CA, CAALFM_C404090CA, RPN5, CAALFM_C112830CA, CAALFM_C206120CA, VPS13, CAALFM_C106320WA, CAALFM_C700190WA, CAALFM_CR04730WA, CAALFM_C109110WA, C4_01610C_A, CIS303, FMT1, CAALFM_C304120CA, CAALFM_CR00720WA, CAALFM_CR04500CA,
CAALFM_C112400CA, CAALFM_C201060CA, MPT5, FRE7, PGA33, PGA16, CAALFM_C210300CA, CAALFM_C400710WA, CAALFM_C406280CA, CAALFM_C501890WA, ATP4, CAALFM_C602970CA, CAALFM_C307550CA, IFM3, GDS1, CAALFM_C302390WA, CAALFM_C700910CA, CAALFM_CR02570CA, CAALFM_C303780WA, HYU1, CAALFM_C101970WA, CAALFM_CR09930WA, CAALFM_C209820WA, CAALFM_C102500WA, CAALFM_C113010WA,
CAALFM_C108080CA, CAALFM_C105480CA, CAALFM_C110080WA, C1_14630C_A, CAALFM_C112040WA, CAALFM_C209690CA, CAALFM_C101220CA, VPS70, CAALFM_C406200WA, CAALFM_C207180WA, NOG2, CAALFM_C306140WA, CAALFM_C406240WA, CAALFM_CR03160WA, CAALFM_C505460CA, CAALFM_C406660WA, CAALFM_C305090CA, CAALFM_C108240CA, CAALFM_C201050WA, CAALFM_CR00280CA, CAALFM_C402780WA, CAALFM_CR04490CA, CAALFM_CR00840CA, CAALFM_C209290WA, CAALFM_C701320WA,
CAALFM_CR02100CA, CAALFM_C104940CA, CAALFM_C205020WA, HIS7, C4_06520W_A, CAALFM_C111300CA, CAALFM_C404990CA, CAALFM_C301740CA, CAALFM_C208510WA, TLO7, CAALFM_C604100WA, CAALFM_CR10040WA, CAALFM_C200310WA, CAALFM_CR03620CA, CAALFM_C200420WA, NTF2, RBR3, UGA4, CAALFM_C107400CA, PGA30, CAALFM_CR08290WA, IFR1, CAALFM_C206490WA, CAALFM_C602480WA, CRC1,
GLO2, CAALFM_C114350WA, CAALFM_C106350WA, CAALFM_C106250WA, CAALFM_CR09530CA, CAALFM_C210130WA, HAL3, CAALFM_C101850CA, CAALFM_C501290CA, CAALFM_C702480WA, CAALFM_CR00370WA, CAALFM_C307910WA, PRN4, CAALFM_C601950CA, ASR3, CAALFM_C105210CA, ATO10, CAALFM_C600700CA, CAALFM_C111530CA, CAALFM_C202260WA, CAALFM_C205480CA, CAALFM_C602140WA, RPS25B, BLP1, C1_14520W_A,
SPT10, CAALFM_C602900CA, CAALFM_C109710CA, CAALFM_C602020CA, CAALFM_C100540CA, CAALFM_C207020CA, CAALFM_CR06320CA, IFD1, CAALFM_CR05970CA, CAALFM_C501200WA, NAB3, CAALFM_C400920CA, CR_02470W_A, CAALFM_C207800WA, CAALFM_C400070CA, CAALFM_C107820WA, CAALFM_C500380WA, CAALFM_C206740WA, CAALFM_CR06020WA, CAALFM_C110730WA, MIM1, CAALFM_C207220WA, CAALFM_C113190WA, CAALFM_C108040WA, CAALFM_C207390CA,
CAALFM_C603290WA, CAALFM_C103790CA, CAALFM_C404140WA, BUD14, CAALFM_C306050CA, CR_10460W_A, CAALFM_C204330CA, LTV1, CAALFM_C604150WA, GCN20, CAALFM_CR07030CA, CAALFM_C112880CA, GSG1, CAALFM_C205060CA, CAALFM_C701610WA, CAALFM_CR06780WA, CEX1, CAALFM_C403600CA, CAALFM_C406470WA, ROD1, CAALFM_C114270WA, CAALFM_C103400WA, CAALFM_C206510WA, CAALFM_C103720CA, CAALFM_C401930CA,
CAALFM_C405000WA, AHA1, CAALFM_C101130WA, CAALFM_C400230WA, CAALFM_C111140WA, OXR1, RET2, CAALFM_C407130WA, CAALFM_CR07260CA, CAALFM_C203020CA, CAALFM_CR07920WA, MED21, SRP54, CAALFM_C209160WA, PGA41, CAALFM_CR07910CA, CAALFM_C400700CA, CAALFM_C403000CA, CAALFM_CR01820WA, CAALFM_C105920WA, MRP8, C4_02580W_A, CAALFM_C702080WA, CAALFM_C110580CA, CAALFM_CR08190WA,
CAALFM_C704000WA, SET5, CAALFM_C301940CA, CAALFM_C209560CA, CAALFM_C109240CA, CAALFM_C109620CA, PGA25, MET18, CAALFM_C111510CA, SEC10, YCG1, RPT5, PRO1, CAALFM_CR05680CA, PRE8, CAALFM_C503560WA, CAALFM_C503910CA, CAALFM_C208200WA, CAALFM_C107090CA, CAALFM_C300230CA, CAALFM_CR07310WA, CAALFM_C700220WA, CAALFM_C703050WA, CAALFM_C112940CA, IMP4,
PHA2, CAALFM_C109840CA, CAALFM_C202920WA, CAALFM_C102000WA, C7_02190W_A, CAALFM_C703370CA, CAALFM_CR10760CA, CAALFM_C206990WA, CAALFM_CR03180WA, CAALFM_C404620CA, ANP1, CAALFM_CR03940WA, CAALFM_C406360CA, CAALFM_C303570CA, CAALFM_C106340WA, CAALFM_C306260CA, OSH2, CAALFM_C306370CA, CAALFM_C600890WA, CAALFM_CR07220CA, CSO99, ECM18, CAALFM_C701230CA, CAALFM_C204520CA, CAALFM_C600760WA,
FOX3, PGA57, CAALFM_C209810CA, CAALFM_C406630CA, CAALFM_CR04750WA, C3_02980C_A, CAALFM_C603150CA, CAALFM_C700160CA, CAALFM_C603880WA, CAALFM_C106400CA, CAALFM_CR10290CA, CAALFM_C403530WA, CAALFM_CR10310WA, OYE23, CAALFM_C107560WA, ATO7, CAALFM_C504980WA, CAALFM_C109540WA, BPL1, CAALFM_C305510WA, CAALFM_C604190CA, ARG2, CAALFM_C102690CA, CAALFM_CR07870WA, PGA6,
CAALFM_C602660CA, CAALFM_C703160WA, CAALFM_C304410CA, CAALFM_C102770WA, CAALFM_C111670WA, EMC9, MUC1, C7_01260W_A, CAALFM_C104840CA, CAALFM_C504950CA, CAALFM_C402340WA, CAALFM_C403880WA, CAALFM_CR03930CA, DLD1, CAALFM_CR02060WA, CAALFM_C701040CA, CAALFM_C403860CA, CAALFM_C401290WA, MRS7, CAALFM_C106410WA, CAALFM_C201250WA, CAALFM_C111410CA, CAALFM_C106770WA, CAALFM_C307240WA, MCR1,
CAALFM_C502980CA, CAALFM_C700580CA, CAALFM_C403960WA, AVT7, C1_12990W_A, CAALFM_C106200WA, CAALFM_C200320WA, ITS2, CAALFM_C403200CA, CFL4, PBP2, CAALFM_C601330CA, CAALFM_C704200CA, CAALFM_C305800WA, CAALFM_C306860CA, CAALFM_C304370CA, ERO1, CAALFM_C111890WA, CAALFM_C504260WA, CAALFM_CR04370WA, CAALFM_C702530CA, C1_07450W_A, CAALFM_C100370WA, CAALFM_C504900CA, CAALFM_C203780CA,
CAALFM_C104160CA, CAALFM_C108770WA, CAALFM_C202170WA, CAALFM_CR06580WA, YHM1, CAALFM_C603950CA, CAALFM_C601810WA, CAALFM_C208700CA, CAALFM_C102020WA, CAALFM_C103240WA, CAALFM_C500510WA, CAALFM_CR04460CA, CAALFM_C500600CA, CAALFM_C302090CA, CAALFM_C100020CA, HSP30, CAALFM_C303740WA, ERG10, HSP31, CAALFM_C207870CA, CAALFM_C300140WA, CAALFM_C406680CA, CAALFM_C107480CA, TRP4, SOU2,
EAF6, CAALFM_C208850CA, CAALFM_C201040WA, SNX4, CAALFM_CR09490WA, CSP1, PGA46, CAALFM_C504770WA, IFE2, CAALFM_CR10120CA, C5_02400W_A, CAALFM_C304690CA, CAALFM_C504540CA, CAALFM_CR00110WA, CAALFM_C702130WA, C2_01960C_A, SUB2, CAALFM_C305540CA, CAALFM_C204440WA, CAALFM_CR00460CA, PTH2, AXL2, CAALFM_C103960CA, CAALFM_C306740WA, CAALFM_C702670WA,
CAALFM_C109740CA, CAALFM_C500280CA, CAALFM_C209850CA, C5_01150C_A, CAALFM_C402770CA, CAALFM_C209480WA, ACU1, PGA53, CAALFM_C303470WA, PGA27, PDA1, CAALFM_C504140WA, JIP5, CAALFM_C104150CA, CAALFM_CR07820WA, CAALFM_C703040WA, CAALFM_C209110CA, AFG1, CAALFM_C111270WA, CAALFM_C404920WA, CAALFM_C306410CA, CAALFM_C108690WA, CAALFM_CR01380WA, CAALFM_C501560CA, RNY11,
CAALFM_C208660CA, CAALFM_C602640CA, CAALFM_C307580WA, CAALFM_C207000WA, CAALFM_C111740WA, C4_01720C_A, CAALFM_C101620CA, CAALFM_C401780CA, CAALFM_C206920CA, CAALFM_C112740WA, CAALFM_C209800CA, CAALFM_C108340CA, CAALFM_C105100WA, DUG3, SER2, CAALFM_C303210WA, CAALFM_C108110WA, CAALFM_C205400WA, C4_00910C_A, CAALFM_C401560CA, CAALFM_C604560WA, CAALFM_C306660CA, CAALFM_CR09350CA, COX11, CAALFM_CR01560WA
